neural tube degeneration
Mus musculus, Mouse Genome Informatics, Mammalian Phenotype annotations of single-gene genotypes

a retrogressive impairment of function or destruction of the hollow epithelial tube found on the dorsal side of the vertebrate embryo that develops into the central nervous system (i.e. brain and spinal cord)

Identifier: MP:0012509
Parent terms: is a abnormal neural tube morphology

Genes whose perturbation gives this phenotype (4):
- Kif3a (kinesin family member 3A): Kif3a<tm1Noh>/Kif3a<tm1Noh> PMID:10330409
- Ptpn12 (protein tyrosine phosphatase, non-receptor type 12): Ptpn12<tm1Mtr>/Ptpn12<tm1Mtr> PMID:17070019
- Rev3l (REV3 like, DNA directed polymerase zeta catalytic subunit): Rev3l<tm1Rwd>/Rev3l<tm1Rwd> PMID:11050392
- Dph3 (diphthamine biosynthesis 3): Dph3<tm1Lepp>/Dph3<tm1Lepp> PMID:16648478
